regulation of alternative mRNA splicing, via spliceosome
Dictyostelium discoideum, Gene Ontology annotations

Any process that modulates the frequency, rate or extent of alternative splicing of nuclear mRNAs.

Identifier: GO:0000381
Synonyms: regulation of alternative nuclear mRNA splicing, via spliceosome
Parent terms: is a regulation of mRNA splicing, via spliceosome
Regulates: regulates alternative mRNA splicing, via spliceosome
Aspect: biological process
Evidence codes: IBA biological aspect of ancestor; IEA electronic annotation

Genes annotated directly (2):
- DDB_G0292766 (hypothetical protein): involved in, IEA
- DDB_G0293924 (hypothetical protein): involved in, IBA
